PMC12103066-FEBS-292-2688-s001.pdf-89-RUNX1_RUNX1
Homo sapiens, Harmonizome dataset Rummagene Transcription Factor Associations 2026

Study: PMC12103066
Set type: transcription factor
Association: gene-transcription factor associations from automated text-mining of biomedical literature
Measurement: association by text-mining

Genes (30):
- ATP1A1 (ATPase Na+/K+ transporting subunit alpha 1)
- ATP5IF1 (ATP synthase inhibitory factor subunit 1)
- BAZ2A (bromodomain adjacent to zinc finger domain 2A)
- CCNI (cyclin I)
- CDC42 (cell division cycle 42)
- CIAO2A (cytosolic iron-sulfur assembly component 2A)
- COL5A1 (collagen type V alpha 1 chain)
- COMMD5 (COMM domain containing 5)
- CPSF6 (cleavage and polyadenylation specific factor 6)
- CYCS (cytochrome c, somatic)
- EXOSC8 (exosome component 8)
- GANAB (glucosidase II alpha subunit)
- HNRNPR (heterogeneous nuclear ribonucleoprotein R)
- IQGAP1 (IQ motif containing GTPase activating protein 1)
- IRGQ (immunity related GTPase Q)
- KHSRP (KH-type splicing regulatory protein)
- NUP93 (nucleoporin 93)
- PFKL (phosphofructokinase, liver type)
- PGAM5 (PGAM family member 5, mitochondrial serine/threonine protein phosphatase)
- PYGB (glycogen phosphorylase B)
- RIDA (reactive intermediate imine deaminase A)
- RNF114 (ring finger protein 114)
- RPL19 (ribosomal protein L19)
- SH3GLB2 (SH3 domain containing GRB2 like, endophilin B2)
- SPTBN1 (spectrin beta, non-erythrocytic 1)
- TMEM258 (transmembrane protein 258)
- TPT1 (tumor protein, translationally-controlled 1)
- UBAP2L (ubiquitin associated protein 2 like)
- YME1L1 (YME1 like 1 ATPase)
- ZFHX3 (zinc finger homeobox 3)
